Organism: Homo sapiens
Source: ChEA3 tissue library, skin
Content: genes co-expressed with the factor in samples of this tissue

Co-expressed genes (300):
NUCB1, ZNF865, BTBD2, ABL1, NLGN2, MLLT1, MEGF8, DLG4, SCAF1, AP2A1, LZTS2, PTMS, FAM234A, SORBS3, ZNF358, CARM1, ARHGEF25, FKBP8, SDF4, TMEM240, TMEM184B, GRINA, PTK7, CYB5R3, PIP5K1C,
GJD3, WIZ, SELENON, LRP3, PRKACA, SCYL1, DMPK, MED16, ZYX, CD276, PLXNB2, SERPINH1, CDIPT, MGRN1, MRC2, PRKCSH, CCDC106, FKBP10, CLIP2, IRF2BP1, TFE3, AKT1S1, SCAMP4, LMF2, RAB11B,
CUEDC1, NFATC4, PNPLA2, CD151, TBKBP1, LAMB2, PPP1R9B, MTSS2, PDLIM7, CNTNAP1, MAPK7, MGAT4B, PLD3, TLE5, GNAI2, CTB-50L17.10, MAF1, DAPK3, CALM3, MTA1, CNOT3, SLC39A13, ATN1, PKN1, RAB11FIP3,
LLGL1, TAB1, POFUT2, STRN4, LOXL1, ZBTB45, DBN1, TAF6, MED25, EVI5L, MAP2K2, GLIS2, CSNK1G2, CHPF, EMILIN1, MBD3, GGT7, GNA11, PTOV1, ADGRA2, CIZ1, PNPLA6, GAA, CIC, RAB1B,
NUMBL, PIK3R2, CLPTM1, BIN1, SYDE1, CDC42EP1, RFNG, SLC38A10, IGFBP4, CERCAM, TNFRSF1A, SLC39A7, GNAS, ZC3H7B, SF3A2, HNRNPUL2-BSCL2, SCARF2, GNA12, MYL9, RANBP3, PGAP6, MAPKAPK2, TSPAN4, COL6A1, INPPL1,
ARSA, ERGIC1, EPN1, LRFN4, SLC4A2, CDK16, PACS1, BCAR1, GNB2, REPIN1, NECTIN2, TP53I13, ARFGAP1, FLOT1, MAP1S, P4HB, ZDHHC1, FZR1, ARHGDIA, RAB5C, PTPN23, ZER1, BSG, COL6A2, PPP1R12C,
PCGF2, SRC, IDUA, SOX12, RTL8C, ADGRB2, ADAMTS7, TMEM259, CCDC102A, CORO1B, QSOX1, CTIF, HS6ST1, CRTC1, ATXN7L3, REXO1, RAB35, RARA, RRBP1, PEA15, SLC75A1, ST6GALNAC6, CHPF2, GSK3A, ABCA2,
ARHGEF2, NDST1, EFEMP2, HSF1, MXD4, TMEM129, MGAT1, TSC22D4, GPSM1, OGFR, PLPPR2, RAB3IL1, TGFB1, G6PD, TRIOBP, MYO1C, DLST, OTUD5, LTBP3, FAM20C, CPZ, PFKL, OBSL1, BAG6, STARD3,
ZNF653, SKI, ZNF512B, ZC3H3, NAGLU, DAG1, NACC1, NCOR2, GDI1, SMARCB1, ZFAND3, TMEM250, RAVER1, TADA3, UBXN6, GANAB, NYAP1, FLNA, MAST2, CSF1, CD81, DYRK1B, ZBTB12, CAPZB, SHISA4,
KHSRP, SYVN1, TP53I11, BMP1, SGTA, ZBTB47, VASN, SYNGAP1, INF2, GRAMD1A, PODN, GALNT2, EHD2, MXRA8, TMEM94, NME4, COL16A1, MFGE8, PCBP4, ZNF777, LRRC73, PPP5C, RCN3, ZNRF2P1, SLC12A4,
GPR137, WDTC1, NELFB, RP11-603B24.2, UBALD1, ATXN2L, SIN3B, TEAD3, KCTD17, TCEA2, TBC1D9B, LAMP1, CD248, SPEG, TMEM132A, ABHD8, P3H3, PSKH1, RIN3, ITM2C, STK11, COL1A1, RING1, AP2A2, EVA1B,
TMEM115, GRN, AKT2, SZRD1, MRGPRF, HSPG2, RELA, EPHX1, PLOD1, TCF3, PCBP1, CUL7, TMEM198, ELK1, SYMPK, NCDN, FAAP100, TNRC18, CHMP4B, PTPA, DTX3, PRRC2A, MADCAM1, NPDC1, PLOD3

Transcription factor: SIX5 (SIX homeobox 5)
